Organism: Mus musculus
Source: Gene Ontology annotations
Aspect: biological process
Evidence codes: IEA electronic annotation; IMP mutant phenotype; ISO sequence orthology

Genes annotated directly (2):
- Cd36 (CD36 molecule): involved in, IMP PMID:20978343
- Tnf (tumor necrosis factor): involved in, IEA; ISO

GO term: positive regulation of blood microparticle formation
Any process that activates or increases the frequency, rate or extent of blood microparticle formation.
Identifier: GO:2000334
Synonyms: positive regulation of microparticle generation; positive regulation of microparticle release
Parent terms: is a positive regulation of developmental process; is a positive regulation of cellular component organization; is a regulation of blood microparticle formation
Regulates: positively regulates blood microparticle formation
